Transcription factor: ZNF345 (zinc finger protein 345)
Species: Homo sapiens
Database: ChEA3 tissue library, lung
Content: genes co-expressed with the factor in samples of this tissue

Co-expressed genes (300):
SLC24A2, SIGLEC8, RP11-386I23.1, B3GALT1, PLEKHD1, SLC12A3, ZNF843, PRR19, ZNF383, RP11-231P20.2, CA5A, NLRP12, TPTE2P2, PDE6A, METTL6, KCP, CFAP107, RP11-169L17.3, ZNF677, ZNF568, CATSPERB, KRT26, ACSM2B, IGHVII-30-43, FRRS1L,
C2orf81, OPRD1, ZNF157, LPAL2, SLC26A8, TPH2, ZNF385C, ZNF785, TPRXL, RP11-177B4.1, RP11-307A17.2, POLR1HASP, INPP5B, CLLU1, NANOG, FAM221A, MTO1, ZNF529, LRMDA, CDH12, ZNF506, RPL23AP87, RASGRP3, ZNF726, CYB5R5,
INSL6, KCNN2, ZNF793, CTD-2554C21.2, ZNF788P, ABHD18, ZNF674, RP5-1063M23.3, ZNF716, HLA-L, KIR3DX1, ZFP14, RP11-551L14.4, ZNF665, THAP6, CCDC171, TIGD1, SLC2A5, ZNF396, SLC25A34, CFAP92, LINC00933, ATP5MGL, RP11-164N20.2, MYO15A,
RP11-226E21.4, WNT9B, ZNF19, RP11-646I6.3, RSBN1L, OLA1P3, SPATA33, CACNB4, SYCP1, MYOM3, MRLN, FAM153B, AK9, ZFP42, SLC51A, C8orf34, RP11-153M7.3, FER1L5, KCNA7, ASPA, RP11-290L7.5, RP1L1, EPB41L4A, SLC13A5, LRRC7,
FAM47E, LRRTM4, RPS6KA5, KCNJ14, SNX19P1, ABRAXAS1, ZKSCAN3, EYS, ZC3H12B, LPA, RP11-308D16.2, KCNB1, ZNF585A, SFXN2, SERPINA10, RAD51D, MCF2L2, WHAMMP3, ZNF549, ZNF493, RP3-499B10.3, GHR, ABHD12B, LRTM3, CRACR2A,
CTC-281F24.3, RP5-1000K24.2, LINC00680, XKR4, C2orf92, PYGM, HINFP, GYG2P1, TCAF2, ZNF169, RGSL1, ZNF519, ZNF626, AC008072.1, TAF8, TBC1D32, FRMD1, MROH7, KLC3, ALDH1L1, YWHAQP5, KIAA2012, DLGAP2, GABRG3, ATP6AP1L,
RP1-274L7.4, FBXO24, SLC36A3, CRYBB2P1, RIMS2, CATSPER2, NPFFR1, ANKRD45, OR7D2, RP11-141C7.5, YWHAEP7, TBCK, NOS1, ZNF555, KIF6, NIBAN3, ZNF571, ELMOD3, DISP2, NEGR1, EFCAB11, CCDC30, A1BG, FAM106A, ZNF225,
DZANK1, CA5B, SLC14A2, HAMP, MYLK3, EFCAB3, POU5F1B, ZNF670-ZNF695, SCN11A, STPG1, RP1-76C18.1, ZNF813, EML6, DNM1P46, DGKE, SLC17A2, LCN15, ZAN, LYRM7, RPL21P122, TMPRSS11BNL, HELB, UTS2B, SLC22A25, ABHD1,
RP11-726G1.1, RP11-381O7.3, AC023491.2, SHC4, GOLGA8R, SLC35E3, MGAT4C, RDH16, RGMA, DBT, ZNF445, CCDC122, RP11-9J18.1, CCDC148, ZNF429, EFCAB6, RP11-597D13.7, FRG1HP, ABCA9, SLC5A12, CIROZ, ANKRD20A3P, ZNF556, ACSM2A, DMAC2L,
UBXN2A, C4BPB, KCNK6, SRARP, HERC2P8, HERC2P5, SMIM8, ZNF681, MTCO3P39, RP11-749H20.3, IGFL4, FGF13, PIGP, TMEM266, SCAND2P, GLIPR1L2, SLC27A5, FAM178B, OPRM1, AC010287.1, NWD2, ZBTB3, ZNF234, TAT, DYNAP,
AL645728.1, PLG, POM121L7P, SCART1, RP11-402K9.1, AC156455.2, SPTA1, RP11-484L7.2, TECRL, DCDC1, AP002962.1, MYCBPAP, SLC25A30, ACTG1P9, ANKRD30BP2, ASB3, CHRM5, ZC3H6, CHST12, IYD, RP11-15B24.5, REDIC1, TPTEP1, RPL3L, FAM186A,
GADL1, TSLIG3C, CECR7, RP11-104C4.2, OR4A14P, ANKLE1, TYRO3, STRC, RP11-74M13.4, SULT1C5P, XKR9, CYP1A2, ZNF596, ACOT11, DRC8, FAM90A12, WTIP, RP11-526A4.1, SACK1F, PARP15, ANKRD20A8P, EPPIN, SLCO1A2, CDC27P3, LDHAL6CP
